Organism: Mus musculus
Source: Gene Ontology annotations
Aspect: molecular function
Evidence codes: IBA biological aspect of ancestor; IEA electronic annotation; IMP mutant phenotype; ISO sequence orthology

Genes annotated directly (3):
- Acadm (acyl-Coenzyme A dehydrogenase, medium chain): enables, IMP PMID:18459129; IEA; IBA; ISO
- Acad11 (acyl-Coenzyme A dehydrogenase family, member 11): enables, ISO
- Acad9 (acyl-Coenzyme A dehydrogenase family, member 9): enables, IEA; ISO

Genes annotated directly: enables, IEA (5):
Acadl Acads Acadsb Acadvl Ivd

GO term: medium-chain fatty acyl-CoA dehydrogenase activity
Catalysis of the reaction: a medium-chain 2,3-saturated fatty acyl-CoA + H+ + oxidized [electron-transfer flavoprotein] = a medium-chain trans-(2E)-enoyl-CoA + reduced [electron-transfer flavoprotein]. A medium-chain fatty acid has an aliphatic tail containing 6 to 12 carbons.
Identifier: GO:0070991
Synonyms: MCAD activity
Parent terms: is a acyl-CoA dehydrogenase activity
